Organism: Canis lupus familiaris
Source: Gene Ontology annotations
Aspect: biological process
Evidence codes: IBA biological aspect of ancestor; IEA electronic annotation

Genes annotated directly (5):
- SPG11 (SPG11 vesicle trafficking associated, spatacsin): involved in, IBA; IEA
- RAB3A (RAB3A, member RAS oncogene family): involved in, IEA
- CDK5 (cyclin dependent kinase 5): involved in, IBA; IEA
- TMEM230 (transmembrane protein 230): involved in, IEA
- TOR1A (torsin family 1 member A): involved in, IEA

Genes annotated directly: involved in, IBA (7):
- LIN7A (lin-7 homolog A, crumbs cell polarity complex component)
- HTT (huntingtin)
- SNCA (synuclein alpha)
- LIN7C (lin-7 homolog C, crumbs cell polarity complex component)
- KIF5B (kinesin family member 5B)
- SNAPIN (SNAP associated protein)
- LIN7B (lin-7 homolog B, crumbs cell polarity complex component)

Further genes annotated to more specific terms (20):
AP3B1 AP3B2 AP3D1 AP3M1 AP3M2 AP3S1 AP3S2 BLOC1S1 BLOC1S2 BLOC1S3 BLOC1S4 DNM1 DNM3 DTNBP1 MX1 MX2 PICALM QTRT1 SNAP91 TRIM46

GO term: synaptic vesicle transport
The directed movement of synaptic vesicles.
Identifier: GO:0048489
Parent terms: is a transport; is a cellular process; is a establishment of vesicle localization; is a synaptic vesicle localization
Child terms with annotated genes: synaptic vesicle budding (8); synaptic vesicle cytoskeletal transport (13)
